Organism: Homo sapiens
Source: Gene Ontology annotations
Aspect: molecular function
Evidence codes: IEA electronic annotation; ISS sequence or structural similarity

Genes annotated directly (2):
- PTPRF (protein tyrosine phosphatase receptor type F): enables, IEA
- SEMA5A (semaphorin 5A): enables, ISS

GO term: chondroitin sulfate proteoglycan binding
Binding to a chondroitin sulfate proteoglycan, any proteoglycan containing chondroitin sulfate as the glycosaminoglycan carbohydrate unit.
Identifier: GO:0035373
Parent terms: is a proteoglycan binding
